Transcription factor: VENTX (VENT homeobox)
Species: Homo sapiens
Database: ChEA3 tissue library, prostate
Content: genes co-expressed with the factor in samples of this tissue

Co-expressed genes (300):
IGSF22, LDHAL6A, POU5F1P5, SLC16A12, KCNIP2, FCGR2B, AC108448.2, IL2RA, RP11-849H4.2, CC2D2B, RP11-91P24.1, KCNE3, HNRNPA1P14, AC005176.2, LRRC18, TSPAN32, YPEL4, AC130709.1, KCNK7, MS4A14, AAMDC, FLRT1, LILRA5, HMGN2P38, RSU1P3,
MS4A18, IGDCC3, CYP17A1, APBB1IP, AP002381.2, RSPH10B, OR7E13P, ZNF438, CIMAP1A, HMGN2P35, RP11-339B9.1, PLAC9, CD84, ADRB3, MRPS6P2, MPEG1, RP1-308E4.1, RP11-613F22.6, RPL23AP61, BTBD18, PHACTR2P1, PRR13P2, CD5, PNLIPP1, MTND1P10,
GLUD1P3, SCT, KIAA1614, CH25H, HMGB1P39, HNRNPA1P53, WASHC2EP, PRKG1, CFAP58, SCIMP, IL21R, SLC12A3, RP11-586D19.1, MS4A7, AGAP10P, RASSF4, RP11-686G8.1, RPL23AP58, RP11-64C12.3, MS4A4A, RP11-295P9.13, MSR1, AL356053.1, CASP16P, RP11-481A20.10,
RP11-494K3.2, AGBL2, SLCO2B1, RP5-1099D15.1, OR6L1P, NDUFA3P2, DISC1, SYNPO2L, RP11-574K11.31, RP11-74C1.2, OR7E128P, LINC02881, PRLHR, OR10V3P, HNRNPA1P76, SLC68A1, OVCH2, AGAP4, RP11-551L14.4, CKS1BP7, CUBN, ENTPD1, LDHAL6FP, CCL22, DRC5,
SLC28A2, MBL1P, RP11-19N8.2, RP11-317F20.2, RP11-353N4.5, RP11-184J23.2, LRRC32, NLRP6, MROH9, GLYATL1B, PHB1P9, GLYATL1P1, HNRNPA1P40, RP11-472I20.6, NRXN2, OR56B4, CLVS1, OR51C4P, CATIP, NSUN6, DDX10P1, RP11-613H2.1, FERMT3, RP11-420K10.1, RBBP4P1,
OR51F2, RP11-351O1.3, GAL3ST3, PRELID1P3, CCDC38, AC104304.4, ZNF487, RP11-358L22.2, KCNK4, UBE2Q2P1, TMEM273, RP11-9E13.4, INSC, SIGLEC10, RAPSN, FTLP6, LILRA2, ELOCP33, RP11-167N4.4, TM4SF19, OR51H2P, OR6F1, RP11-274B21.13, RP11-119F19.4, ATP6V1G1P4,
OR51H1, TPTE2P2, TRIM17, CTB-1144G6.5, SVIL2P, RP11-472I20.5, AC024067.1, OR51G1, ADAM12, HMGN2P30, SVOP, BANF1P3, KIRREL3, RP11-34E5.4, SLC15A3, OR51B8P, SPI1, AC005154.7, YY1P1, LAT, OR51T1, SDCBPP1, HNRNPRP1, FAM151A, ZNF101P2,
RP11-208P4.1, AP000857.2, HLA-DQB2, OR51N1P, RP11-484D2.3, RP13-726E6.2, RP11-81B10.2, OR51F5P, FAM153CP, RP11-52B19.10, RP11-399K21.5, ZNF785, RBM17P4, AC007347.1, RP11-568G11.5, OR51A10P, SLAMF7, GPR37L1, OR52M1, MRLN, EIF4A1P11, LRMDA, RP11-726G1.1, CFHR1, NBPF2P,
KLRK1, RPL23AP22, MISFA, EIF4A1P8, OR5P3, NUTF2P5, AC073657.1, RP11-255B23.1, OR51A4, KRT8P49, RP11-397P13.7, RP11-295P9.2, RP11-697H9.5, CHRNA10, SEC16B, RP11-1305N21.3, PRAM1, TIMM23B, TBPL2, RP4-640E24.1, CUBNP3, LYVE1, CTD-2381F24.1, R3HDML, OR51A6P,
NEBL, GVINP1, FCGR2C, SOX6, OR51A8P, TSPAN10, AC018463.4, CHST1, SDHCP2, RPL17P50, OR51R1P, CTD-2384B9.1, CTD-3236F5.1, RP11-691F15.1, RPL39P26, KATNBL1P2, RP1-200G19.1, AC000095.12, OR51B2, RP11-137L10.5, KCNN3, OR11L1, RP11-747H12.7, AL353898.1, RP11-677N16.1,
FTH1P11, MARCKSL1P1, XRRA1, PPIAP30, CYCSP34, FAM163A, RPL3L, CBLIF, ELOBP4, PPP1R1AP1, RPL5P30, ESR2, OR51A3P, PARGP1, HSPA12A, CTD-2562G15.2, CD248, RP11-541M12.3, OR52R1, RP4-635A23.3, TMEM52B, RP11-270M14.1, ANKRD30BP3, NPAP1P3, AC104978.1,
UBE2Q2P2, PRR19, BMS1P17, CTSW, NLRP3, DMBT1L1, RP11-549L6.2, CACYBPP1, EIF4A2P2, SMIM35, OR51L1, RP11-631M21.7, IGKV1OR10-1, RRN3P1, RPL29P25, GDPD4, TMC3, RP11-341D18.5, AMZ1, ANO5, OR6L2P, FRRS1L, SLC26A8, MMP26, NUTM2HP
